Organism: Homo sapiens
Source: Harmonizome dataset DisGeNET Gene-Disease Associations
Set type: disease
Association: gene-disease associations curated from genetic association studies
Measurement: genetic association by data aggregation from genome-wide association and other genetic association studies

Genes (28):
- ACTA2 (actin alpha 2, smooth muscle)
- ACTN4 (actinin alpha 4)
- AGT (angiotensinogen)
- ANLN (anillin, actin binding protein)
- APOL1 (apolipoprotein L1)
- CCN2 (cellular communication network factor 2)
- CD2AP (CD2 associated protein)
- COL4A1 (collagen type IV alpha 1 chain)
- CRB2 (crumbs cell polarity complex component 2)
- EDN1 (endothelin 1)
- FN1 (fibronectin 1)
- GNAQ (G protein subunit alpha q)
- HAVCR1 (hepatitis A virus cellular receptor 1)
- INF2 (inverted formin 2)
- MPV17 (mitochondrial inner membrane protein MPV17)
- MYH10 (myosin heavy chain 10)
- MYH9 (myosin heavy chain 9)
- MYO1E (myosin IE)
- NOS2 (nitric oxide synthase 2)
- NPHS1 (NPHS1 adhesion molecule, nephrin)
- NPHS2 (NPHS2 stomatin family member, podocin)
- PAX2 (paired box 2)
- PCNA (proliferating cell nuclear antigen)
- SERPINE1 (serpin family E member 1)
- SPP1 (secreted phosphoprotein 1)
- TGFB1 (transforming growth factor beta 1)
- TRPC6 (transient receptor potential cation channel subfamily C member 6)
- ZMPSTE24 (zinc metallopeptidase STE24)

Gene set: Hyalinosis, Segmental Glomerular
Link: https://www.disgenet.org/browser/0/1/0/C0086432
